protein localization to synapse
Homo sapiens, Harmonizome dataset GO Biological Process Annotations

Any process in which a protein is transported to, and/or maintained at the synapse, the junction between a nerve fiber of one neuron and another neuron or muscle fiber or glial cell. (Gene Ontology, GO_0035418)

Link: http://amigo.geneontology.org/amigo/term/GO:0035418
Set type: biological process
Association: gene-biological process associations from curated gene annotations
Measurement: association by literature curation

Genes (15):
- RELN (reelin)
- LRRTM1 (leucine rich repeat transmembrane neuronal 1)
- DLG4 (discs large MAGUK scaffold protein 4)
- KLC1 (kinesin light chain 1)
- NLGN2 (neuroligin 2)
- CDK5 (cyclin dependent kinase 5)
- NETO1 (neuropilin and tolloid like 1)
- NLGN1 (neuroligin 1)
- HOMER1 (homer scaffold protein 1)
- DLG3 (discs large MAGUK scaffold protein 3)
- MPP4 (MAGUK p55 scaffold protein 4)
- DLG1 (discs large MAGUK scaffold protein 1)
- ASIC2 (acid sensing ion channel subunit 2)
- SHANK1 (SH3 and multiple ankyrin repeat domains 1)
- DLG2 (discs large MAGUK scaffold protein 2)
